Organism: Homo sapiens
Source: miEAA, miRTarBase mature

microRNAs (22):
hsa-miR-371b-5p hsa-miR-642a-5p hsa-miR-616-5p hsa-miR-2355-5p hsa-miR-6809-3p hsa-miR-362-5p hsa-miR-2276-5p hsa-miR-6833-3p hsa-miR-6793-3p hsa-miR-501-5p hsa-miR-6892-3p hsa-miR-186-3p hsa-miR-3191-5p hsa-miR-371a-5p hsa-miR-627-3p hsa-miR-877-3p hsa-miR-372-5p hsa-miR-373-5p hsa-miR-500b-5p hsa-miR-548at-5p hsa-miR-4768-5p hsa-miR-1236-3p

microRNA set: DCLK3
